Chodsigoa parca: curated Gene Ontology annotations
Source: UniProt-GOA
Evidence codes: ISS sequence or structural similarity

mitochondrial inner membrane (cellular component, GO:0005743)
- MT-CYB (Cytochrome b): located in, ISS
